Organism: Caenorhabditis elegans
Source: Gene Ontology annotations
Aspect: biological process
Evidence codes: IMP mutant phenotype

Genes annotated directly (1):
- unc-26 (Synaptojanin): involved in, IMP PMID:10931870

GO term: synaptic vesicle uncoating
The removal of the protein coat on a synaptic vesicle following the pinching step at the end of budding from the presynaptic membrane.
Identifier: GO:0016191
Synonyms: synaptic vesicle coat depolymerization; synaptic vesicle coat protein depolymerization
Parent terms: is a clathrin coat disassembly; part of synaptic vesicle endocytosis
